Organism: Homo sapiens
Source: Rat Genome Database disease ontology annotations
Evidence codes: IAGP association of genotype and phenotype

Genes annotated directly (1):
- H3C2 (H3 clustered histone 2): IAGP from ClinVar

Disease: soft tissue sarcoma
A connective tissue cancer that has material basis in abnormally proliferating cells derived from embryonic mesoderm and starts in the soft tissues of the body (e.g. fat, muscle, nerves, blood vessels).
Identifier: DOID:0070663
Parent terms: is a sarcoma; is a connective tissue cancer
